Phenotype: resistance to chemicals: decreased (arsenite(3-))
Species: Candida albicans SC5314
Database: Candida Genome Database phenotype annotations
Parent terms: is a resistance to chemicals: decreased

Genes whose perturbation gives this phenotype (1):
- PHO4 (phosphate-sensing transcription factor): null, homozygous diploid, systematic mutation set PMID:25717325
